microRNA set: Non-hodgkin lymphoma somatic
Species: Homo sapiens
Database: miEAA, MNDR precursor

microRNAs (51):
- hsa-let-7c
- hsa-let-7e
- hsa-let-7f-2
- hsa-mir-106a
- hsa-mir-106b
- hsa-mir-10a
- hsa-mir-139
- hsa-mir-143
- hsa-mir-145
- hsa-mir-149
- hsa-mir-150
- hsa-mir-151a
- hsa-mir-155
- hsa-mir-15a
- hsa-mir-15b
- hsa-mir-16-1
- hsa-mir-16-2
- hsa-mir-17
- hsa-mir-181d
- hsa-mir-18a
- hsa-mir-191
- hsa-mir-19a
- hsa-mir-19b-1
- hsa-mir-19b-2
- hsa-mir-200a
- hsa-mir-200b
- hsa-mir-20a
- hsa-mir-21
- hsa-mir-210
- hsa-mir-23a
- hsa-mir-25
- hsa-mir-27a
- hsa-mir-29b-2
- hsa-mir-29c
- hsa-mir-301a
- hsa-mir-302a
- hsa-mir-302b
- hsa-mir-302c
- hsa-mir-320a
- hsa-mir-328
- hsa-mir-330
- hsa-mir-338
- hsa-mir-373
- hsa-mir-429
- hsa-mir-9-1
- hsa-mir-92a-1
- hsa-mir-92a-2
- hsa-mir-95
- hsa-mir-96
- hsa-mir-98
- hsa-mir-99a
